WNK1 (WNK lysine deficient protein kinase 1)
Homo sapiens, KEA3, GTEx.coexp library

Content: genes co-expressed with the kinase across GTEx samples

Co-expressed genes (300):
CNTNAP4, CHADL, EPS15, LINC01630, STRN, TMEM151A, MAP7, CTNNA3, SERINC1, CLIP2, IGIP, SLAIN1, PMP2, RAB11FIP4, HEPACAM, ASPHD1, TCFL5, BCAS1, SLC24A2, PPP2R2C, POU3F3, NUDT3, EPN2, DIP2B, HDAC2-AS2,
TMTC4, MAP6D1, OPALIN, NKX2-2, ST18, LINC00486, SYNJ2, S100B, RAB5A, ZFYVE16, EVI2A, PLEKHB1, TEX2, PTPN11, TNR, RASSF2, CARNS1, ZNF536, CDK18, FBXW4, DYNC1LI2, ANKRD40, APLP1, LRRC63, LINC01877,
SH3TC2, NTM-AS1, MEGF10, FAM120C, TYMSOS, TRIM2, LINC01608, QDPR, DLG1, ACBD5, OMG, POU3F2, CERCAM, ZCRB1, SPAST, OSBPL1A, MTMR10, TULP4, FEZ1, PEX5L, PAQR6, FMNL2, FAM13C, CLCN3, CDK19,
FBXO45, B3GAT2, FAHD2CP, ROM1, PRRG1, KIAA0930, PLP1, USP46, OLIG1, DIPK1C, PLAAT3, GPR37, ZNF664, DBNDD2, CLN8, PAIP2B, LMCD1-AS1, SEPTIN4, TMC7, MAG, ICOSLG, SAP18, TRAK2, SLC5A11, LINC01445,
LACC1, ASPA, MARCKSL1, NPAS3, LANCL1, TP53INP2, LINC01103, EML2, C12orf76, GPM6B, LINC00639, TSC22D4, ATG4C, UGT8, PLLP, ZCCHC17, RNF220, COLGALT2, PHYHIPL, RAP2A, TBC1D12, CLDND1, FRMD5, HAPLN2, LGI3,
RABEP1, LINC01792, AGPAT4, LINC00320, C21orf91, SLCO1A2, CENPB, DPYSL5, TSR2, PAQR8, LINC01102, RAPGEF5, HMX1, NIPA1, PLPPR1, CPB2-AS1, B3GAT1, DOHH, CNP, SPAG9, KIF6, PLCL1, SIRT2, GPR62, ERMN,
CDH20, CNTN2, RNF141, NORAD, SOX21-AS1, SEMA4D, TTYH2, KAT2B, PTPRZ1, DBX2, PHACTR3, ABCA2, LHFPL3, ENOPH1, SOX8, LDLRAD4, FNTB, PTP4A2, HIPK2, VXN, MAP4, MID1IP1, LHPP, PPP2CB, ZCCHC24,
QTMAN, SLC44A1, LUZP2, KCNK10, CCP110, EMC2, MTSS2, GPRC5B, STAMBP, FGFR2, NKAIN2, SEC14L5, ADARB2, KLHL32, WDFY3-AS2, MVB12B, LLGL1, BCAN, MAP4K4, PCDH9, CTTNBP2, LINC01299, C22orf46P, MBP, ABHD17B,
KIF5B, CDK2AP1, ANKIB1, ANLN, FAM219A, MTURN, FAM181B, C10orf90, SEPTIN8, DOCK1, SEPTIN7, ASB1, FGF1, KLK6, CA14, GDF1, AIF1L, PHLPP1, TRIM41, TMEM229A, PAAF1, LINC03122, KCNJ10, RAC1, C18orf32,
P2RX7, MOBP, GCSH, HBS1L, OLIG2, NKX6-2, PIP4K2A, PEA15, EDIL3, FOXO4, TMEM278, ADORA1, DAAM2, NIPAL3, SPAG16, GAB2, TMEFF1, CMTM5, RFTN2, LINC00609, DENND5A, CNDP1, PACS2, ERBIN, MBOAT2,
COBL, MOG, CCDC88A, HDDC2, GNAI1, BDNF-AS, POGK, SH3GL3, FAM149B1, PRR18, PKP4, GJC2, PSRC1, HINT3, HDAC11, GFAP, DTNA, GDF11, STMN4, GOLGA7, NIFK-AS1, LINC02226, SAMD8, ZEB2, TMEM144,
GMFB, KIF1C, PACC1, LPAR1, YWHAE, ELOVL7, LINC01285, BRD7, SPOCK3, MYH15, PDE6B, SLC48A1, LAMP2, GPSM2, PAQR4, PSG8-AS1, TMEM235, FBXW11, SHTN1, SRP14-DT, AKTIP, FSD1L, QKI, SCD5, AMER2
